Organism: Homo sapiens
Source: Enrichr library Azimuth 2023
Set type: marker genes of a cell type
Resource: https://azimuth.hubmapconsortium.org/

Genes (9):
PTMA, HSP90AB1, NPM1, FABP5, NME2, MIF, BCL2A1, PRDX1, NUCLEOLIN

Set: Tonsil-L2-preGC 1
